GO term: PML body organization
Species: Gallus gallus
Database: Gene Ontology annotations
Description: A process that is carried out at the cellular level which results in the assembly, arrangement of constituent parts, or disassembly of PML bodies, a class of nuclear body; they react against SP100 auto-antibodies (PML = promyelocytic leukemia).
Identifier: GO:0030578
Synonyms: PML body organisation
Parent terms: is a nuclear body organization
Aspect: biological process
Evidence codes: IEA electronic annotation

Genes annotated directly (3):
- ETS1 (v-ets avian erythroblastosis virus E26 oncogene homolog 1): involved in, IEA
- HABP4 (hyaluronan binding protein 4): involved in, IEA
- SERBP1 (SERPINE1 mRNA binding protein 1): involved in, IEA
